Organism: Arabidopsis thaliana
Source: Gene Ontology annotations
Aspect: molecular function
Evidence codes: IBA biological aspect of ancestor; IDA direct assay; IEA electronic annotation; ISS sequence or structural similarity

Genes annotated directly (10):
- ARP (apurinic endonuclease-redox protein): enables, IDA PMID:7512729; IBA
- AT3G48425 (DNAse I-like superfamily protein): enables, IBA
- AT4G36050 (endonuclease/exonuclease/phosphatase family protein): enables, IBA
- ATNTH1 (DNA glycosylase superfamily protein): enables, IDA PMID:11094978; IEA; IBA
- DME (HhH-GPD base excision DNA repair family protein): enables, IDA PMID:16624880; IBA; IEA
- DML1 (demeter-like 1): enables, IDA PMID:16624880; IBA; IEA; ISS PMID:12526807
- DML2 (demeter-like 2): enables, IBA; IEA
- DML3 (demeter-like protein 3): enables, IBA
- MMH-1 (MUTM homolog-1): enables, IEA; IBA
- NTH2 (endonuclease III 2): enables, IDA PMID:19372224; IEA; IBA

Further genes annotated to more specific terms (1):
OGG1

GO term: DNA-(apurinic or apyrimidinic site) endonuclease activity
Catalysis of the cleavage of the C-O-P bond in the AP site created when DNA glycosylase removes a damaged base, involved in the DNA base excision repair pathway (BER).
Identifier: GO:0003906
Synonyms: abasic deoxyendoribonuclease activity; AP deoxyendoribonuclease activity; apurinic deoxyendoribonuclease activity; apurinic/apyrimidinic endodeoxyribonuclease activity; apyrimidinic deoxyendoribonuclease activity; deoxyribonuclease (apurinic or apyrimidinic) activity
Parent terms: is a DNA endonuclease activity
Child terms with annotated genes: class I DNA-(apurinic or apyrimidinic site) endonuclease activity (5)
